# MP:0000160 kyphosis

Organism: Mus musculus
Source: Enrichr library MGI Mammalian Phenotype 2017
Set type: genes associated with a phenotype

Genes (142):
Acan Acp2 Agl Ank Anp32b Arl6ip5 Atxn1 Atxn7 Bub1b Cacna1s Cdc14b Cdk5rap2 Cdo1 Chat Chd2 Chrna1 Cisd2 Clcn1 Clcn3 Clcn5 Clec3b Cntnap1 Col10a1 Col12a1 Col1a1
Col1a2 Col5a2 Dll3 Dscam Efemp1 Ercc1 Ercc2 Ewsr1 Fat4 Fbn1 Fbxo45 Fgf18 Fgfr3 Flnb Fshr Gaa Gnptab Grhl3 Grm1 Gtf2ird1 Hells Hip1 Hoxc9 Hydin Idua
INS Ireb2 Itga7 Kcnv2 Kdm6b Kl Lama2 Large1 Tbx1 Lmna Ltbp3 Mapk6 Mecom Mecp2 Atr Mmp14 Psap Mtf2 Mthfr Mtm1 Musk Myh1 Mymk Myog Ndufs4
Neb Neu1 Nfix Nog Notch3 Cnp Npr3 Nsun2 Pax1 Ggt1 Pla2g6 Plcb1 Plp1 Pmm2 Polg Ppib Prkn Ptch1 Pthlh Rai1 Rb1 Rbm38 Reep1 Ropn1l Runx3
Rxra Ryr1 Samd4 Selenon Sfn Sh3pxd2b Sirt6 Sirt7 Slc18a3 Slc20a2 Slc26a2 Slc30a5 Smad3 Sod1 Sqstm1 Stac3 Stag1 Sumf1 Terc Tgfb1 Tgfbr1 Tgfbr2 Thbs1 Thbs2 Timm23
Tnfrsf11a Tnfsf11 Top2b TP63 Tram2 Trp53 Ttn Uchl1 Uncx Vcp Wdr37 Zdhhc13 Zfp106 Zfyve26 Zic1 Zic3 Zmpste24
